Relations of Homo sapiens CCL3L3 in curated interaction databases, through Pathway Commons

CCL3L3 interacts with ACKR2 (HPRD) [PMID 10364178]; ADAMTS1 (BioGRID) [PMID 33961781]; AGRN (BioGRID) [PMID 33961781]; AMZ2 (BioGRID) [PMID 33961781]; ARSB (BioGRID) [PMID 33961781]; BTBD1 (BioGRID) [PMID 33961781]; CCR1 (BioGRID/HPRD) [PMID 11449371]; CCR3 (BioGRID/HPRD) [PMID 11449371]; CCR5 (BioGRID/HPRD) [PMID 11449371, 11734558]; CEBPE (IntAct) [PMID 33179750]; CEP76 (BioGRID) [PMID 33961781]; CMC1 (BioGRID) [PMID 33961781]; COL18A1 (BioGRID) [PMID 33961781]; CTSF (BioGRID) [PMID 33961781]; CTSV (BioGRID) [PMID 33961781]; DPP4 (HPRD) [PMID 10961862]; EBF1 (IntAct) [PMID 33179750]; EBF3 (IntAct) [PMID 33179750]; EMILIN2 (BioGRID) [PMID 33961781]; EOGT (BioGRID) [PMID 33961781]; H6PD (BioGRID) [PMID 33961781]; IDE (BioGRID) [PMID 33961781]; KLHL26 (BioGRID) [PMID 33961781]; LAMA5 (BioGRID) [PMID 33961781]; MDK (BioGRID) [PMID 33961781].
CCL3L3 interacts with METAP1 (BioGRID) [PMID 33961781]; MGST2 (IntAct/BioGRID) [PMID 32296183]; NR1H4 (IntAct) [PMID 33179750]; NR1I2 (IntAct) [PMID 33179750]; NR2F2 (IntAct) [PMID 33179750]; NTN1 (BioGRID) [PMID 33961781]; NUP35 (BioGRID) [PMID 33961781]; PCOLCE2 (BioGRID) [PMID 33961781]; PLAT (BioGRID) [PMID 33961781]; QSOX1 (BioGRID) [PMID 33961781]; RBPJ (IntAct) [PMID 33179750]; RFX2 (IntAct) [PMID 33179750]; RFX4 (IntAct) [PMID 33179750]; RXRG (IntAct) [PMID 33179750]; SEMA3C (BioGRID) [PMID 33961781]; SGTB (IntAct/BioGRID) [PMID 32296183]; SLC41A3 (IntAct/BioGRID) [PMID 32296183]; SULF2 (BioGRID) [PMID 33961781]; TBX20 (IntAct) [PMID 33179750]; TIMP3 (BioGRID) [PMID 33961781]; TLN1 (BioGRID) [PMID 33961781]; TLN2 (BioGRID) [PMID 33961781]; TMEM179B (IntAct/BioGRID) [PMID 32296183]; TUBB8 (BioGRID) [PMID 33961781]; USF1 (IntAct) [PMID 33179750].
CCL3L3 interacts with USF2 (IntAct) [PMID 33179750]; UTP4 (BioGRID) [PMID 33961781]; WNT5A (BioGRID) [PMID 33961781]; ZDHHC7 (IntAct) [PMID 33179750]; ZIC1 (IntAct) [PMID 33179750]; ZIC3 (IntAct) [PMID 33179750]; ZNF710 (IntAct) [PMID 33179750]; ZNG1A (BioGRID) [PMID 33961781].